# clathrin complex (GO:0071439)

Organism: Mus musculus
Source: miEAA, GO Annotations indirect mature

microRNAs (17):
- mmu-miR-124-3p
- mmu-miR-153-3p
- mmu-miR-19b-3p
- mmu-miR-297a-5p
- mmu-miR-301b-3p
- mmu-miR-3087-3p
- mmu-miR-3098-5p
- mmu-miR-329-3p
- mmu-miR-340-5p
- mmu-miR-3471
- mmu-miR-362-3p
- mmu-miR-466i-3p
- mmu-miR-466q
- mmu-miR-500-3p
- mmu-miR-501-3p
- mmu-miR-543-3p
- mmu-miR-7b-5p
